# 1-deoxy-D-xylulose-5-phosphate reductoisomerase activity

Organism: Escherichia coli K-12
Source: Gene Ontology annotations
Aspect: molecular function
Evidence codes: EXP inferred from experiment; IBA biological aspect of ancestor; IDA direct assay; IEA electronic annotation

Catalysis of the reaction: 2-C-methyl-D-erythritol 4-phosphate + NADP+ = 1-deoxy-D-xylulose 5-phosphate + H+ + NADPH.

Genes annotated directly (1):
- dxr (1-deoxy-D-xylulose 5-phosphate reductoisomerase): enables, EXP PMID:10631325; IDA PMID:10787409; EXP PMID:9707569; IEA; 1 more

Complexes and other annotated entities (1):
- DXP reductoisomerase complex: enables, IDA PMID:10787409

Identifier: GO:0030604
Synonyms: DOXP reductoisomerase activity
Parent terms: is a oxidoreductase activity, acting on the CH-OH group of donors, NAD or NADP as acceptor
